# GOMF_TELETHONIN_BINDING

Organism: Mus musculus
Source: MSigDB 2026.2.Mm, GO molecular function

telethonin binding

Members (5):
Myoz2, Csrp3, Kcne1, Bmp10, Ttn

Exact source: GO:0031433
